Yaf2 (YY1 associated factor 2)
Mus musculus, RegNetwork

Targets (2):
- Kdm2b (lysine (K)-specific demethylase 2B)
- Rnf2 (ring finger protein 2)
